GTF3C4 (general transcription factor IIIC subunit 4)
Homo sapiens, RegNetwork

Targets (7):
BRF1 GTF3C1 GTF3C2 GTF3C5 H3-4 POLR3C POLR3F
